Organism: Candida albicans SC5314
Source: Gene Ontology annotations
Aspect: biological process
Evidence codes: IBA biological aspect of ancestor; IEA electronic annotation; IMP mutant phenotype

Genes annotated directly (4):
- DNM1 (dynamin-related GTPase): acts upstream of or within, IMP PMID:30463019 | involved in, IBA
- CAALFM_C700120WA (uncharacterized protein): involved in, IBA
- CAALFM_C302270WA (uncharacterized protein): acts upstream of or within, IEA
- CAALFM_CR05450CA (uncharacterized protein): involved in, IBA

GO term: mitochondrial fission
The division of a mitochondrion within a cell to form two or more separate mitochondrial compartments.
Identifier: GO:0000266
Synonyms: mitochondrial division
Parent terms: is a mitochondrion organization; is a organelle fission
Child terms with annotated genes: mitochondrial membrane fission (1)
